GO Biological Process Annotations
Organism: Homo sapiens
Source: Harmonizome
curated annotations of genes with biological processes

MACROH2A1, MTF2, PHF1, SUPT6H (negative regulation of histone h3-k27 methylation; Any process that decreases the rate, frequency, or extent of histone H3-K27 methylation. Histone H3-K27 methylation is the modification of histone H3 by addition of a methyl group to lysine at position 27 of the histone. (Gene Ontology, GO_0061086))
RAC1, TLR4 (negative regulation of interleukin-23 production; Any process that stops, prevents, or reduces the frequency, rate, or extent of interleukin-23 production. (Gene Ontology, GO_0032707))
GJA1, GJA5 (positive regulation of cell communication by chemical coupling; Any process that increases the frequency, rate or extent of cell communication via chemical coupling. Cell communication by chemical coupling is the process that mediates signaling interactions between one cell and another cell by the transfer of small, water-soluble molecules or metabolites between their adjacent cytoplasms via intercellular protein channels. (Gene Ontology, GO_0010652))
REST (negative regulation of mesenchymal stem cell differentiation; Any process that stops, prevents or reduces the frequency, rate or extent of mesenchymal stem cell differentiation. (Gene Ontology, GO_2000740))
CD74, MIF, TIRAP, TNF (positive regulation of chemokine (c-x-c motif) ligand 2 production; Any process that activates or increases the frequency, rate or extent of chemokine (C-X-C motif) ligand 2 production. (Gene Ontology, GO_2000343))
FCER1G (positive regulation of type iii hypersensitivity; Any process that activates or increases the frequency, rate or extent of type III hypersensitivity, a type of inflammatory response. (Gene Ontology, GO_0001805))
PDGFRA (platelet-derived growth factor receptor-alpha signaling pathway; A series of molecular signals initiated by the binding of a ligand to an alpha-type platelet-derived growth factor receptor (PDGFalpha) on the surface of a signal-receiving cell, and ending with regulation of a downstream cellular process, e.g. transcription. (Gene Ontology, GO_0035790))
AKT2, C2CD5, FFAR3, IRS1, PTPN11, RARRES2 (positive regulation of glucose import in response to insulin stimulus; Any process that activates or increases the frequency, rate or extent of glucose import in response to insulin stimulus. (Gene Ontology, GO_2001275))
EGFR, NMUR2 (activation of phospholipase a2 activity by calcium-mediated signaling; A series of molecular signals that leads to the upregulation of calcium-dependent phospholipase A2 activity in response to the signal. (Gene Ontology, GO_0043006))
RWDD3 (positive regulation of cellular response to hypoxia; Any process that activates or increases the frequency, rate or extent of cellular response to hypoxia. (Gene Ontology, GO_1900039))
DLL1, HES1 (negative regulation of auditory receptor cell differentiation; Any process that stops, prevents, or reduces the frequency, rate or extent of auditory hair cell differentiation. (Gene Ontology, GO_0045608))
CD86, LILRB1, RPS6, SLC11A1, TNFSF18, TP53 (t cell proliferation involved in immune response; The expansion of a T cell population by cell division as part of an immune response. (Gene Ontology, GO_0002309))
CCL20 (positive regulation of interleukin-1 alpha biosynthetic process; Any process that activates or increases the frequency, rate or extent of the chemical reactions and pathways resulting in the formation of interleukin-1 alpha. (Gene Ontology, GO_0050726))
GAL (negative regulation of root hair elongation; Any process that stops, prevents or reduces the frequency, rate or extent of root hair elongation. (Gene Ontology, GO_1902891))
DCAF1 (cell competition in a multicellular organism; Competitive interactions within multicellular organisms between cell populations that differ in growth rates, leading to the elimination of the slowest-growing cells. (Gene Ontology, GO_0035212))
TNFSF4 (chemokine (c-c motif) ligand 11 production; The appearance of chemokine (C-C motif) ligand 11 (CCL11, also known as eotaxin-1) due to biosynthesis or secretion following a cellular stimulus, resulting in an increase in its intracellular or extracellular levels. (Gene Ontology, GO_0071954))
NR2E3, NRL (positive regulation of rhodopsin gene expression; Any process that activates or increases the frequency, rate or extent of rhodopsin gene expression. (Gene Ontology, GO_0045872))
CAV3, ETV4, ETV5, PHB2, TGFB1, WNT5A (regulation of branching involved in mammary gland duct morphogenesis; Any process that modulates the rate, frequency, or extent of branching involved in mammary gland duct morphogenesis. (Gene Ontology, GO_0060762))
SHH (regulation of mesenchymal cell proliferation involved in prostate gland development; Any process that modulates the frequency, rate or extent of mesenchymal cell proliferation that contributes to the progression of the prostate gland over time. A mesenchymal cell is a cell that normally gives rise to other cells that are organized as three-dimensional masses, rather than sheets. (Gene Ontology, GO_0060782))
FRS2, PROX1 (optic placode formation involved in camera-type eye formation; Establishment and formation of the optic placode, paired ectodermal placodes that become invaginated to form the embryonic lens vesicles. (Gene Ontology, GO_0046619))
TNR (negative regulation of sprouting of injured axon; Any process that stops, prevents, or reduces the frequency, rate or extent of sprouting of an injured axon. (Gene Ontology, GO_0048688))
CRH, GAL, GALR1, GHRL (positive regulation of cortisol secretion; Any process that activates or increases the frequency, rate or extent of the regulated release of cortisol from a cell. (Gene Ontology, GO_0051464))
ADA, BCL10, CD74, MIF (negative regulation of mature b cell apoptotic process; Any process that stops, prevents, or reduces the frequency, rate, or extent of mature B cell apoptotic process. (Gene Ontology, GO_0002906))
APOC3, CSK, MYLIP, PCSK9 (negative regulation of low-density lipoprotein particle clearance; Any process that decreases the rate, frequency or extent of low-density lipoprotein particle clearance. Low-density lipoprotein particle clearance is the process in which a low-density lipoprotein particle is removed from the blood via receptor-mediated endocytosis and its constituent parts degraded. (Gene Ontology, GO_0010989))
EGLN1, MAPK7 (negative regulation of purine nucleotide catabolic process; Any process that stops, prevents, or reduces the frequency, rate or extent of the chemical reactions and pathways resulting in the breakdown of purine nucleotides. (Gene Ontology, GO_0033122))
IWS1 (regulation of histone h3-k36 trimethylation; Any process that modulates the frequency, rate or extent of histone H3-K36 trimethylation. (Gene Ontology, GO_2001253))
CHMP4B, CHMP4C, PDCD6IP, VPS4A, VPS4B (ubiquitin-independent protein catabolic process via the multivesicular body sorting pathway; The chemical reactions and pathways resulting in the breakdown of a protein or peptide, via the multivesicular body (MVB) sorting pathway; proteins are sorted into MVBs, and delivered to a lysosome/vacuole for degradation. This process is independent of ubiquitination. (Gene Ontology, GO_0090611))
HSPA2 (positive regulation of cyclin-dependent protein serine/threonine kinase activity involved in g2/m transition of mitotic cell cycle; Any process that activates or increases the frequency, rate or extent of cyclin-dependent protein serine/threonine kinase activity involved in the G2/M transition of the cell cycle. (Gene Ontology, GO_0031662))
UNC119 (negative regulation of clathrin-mediated endocytosis; Any process that stops, prevents or reduces the frequency, rate or extent of clathrin-mediated endocytosis. (Gene Ontology, GO_1900186))
MYOCD, PIAS1, SHH, TGFB1, TSHZ3 (positive regulation of smooth muscle cell differentiation; Any process that activates or increases the frequency, rate or extent of smooth muscle cell differentiation. (Gene Ontology, GO_0051152))
